Organism: Xenopus laevis
Source: Alliance of Genome Resources disease annotations
Evidence codes: IEA electronic annotation

Associated genes (2):
- wdr37.S (WD repeat domain 37 S homeolog): implicated via orthology, IEA based on WDR37 (Hsa)
- wdr37.L (WD repeat domain 37 L homeolog): implicated via orthology, IEA based on WDR37 (Hsa)

Disease: neurooculocardiogenitourinary syndrome
A syndrome characterized by impaired growth and anomalies of the ocular, craniofacial, neurologic, cardiovascular, genitourinary, skeletal, and gastrointestinal systems that has material basis in heterozygous mutation in the WDR37 gene on chromosome 10p15.3.
Identifier: DOID:0111675
Synonyms: NOCGUS
Parent terms: is a autosomal dominant disease; is a syndrome
